embryonic axis specification
Xenopus tropicalis, Gene Ontology annotations

The establishment, maintenance and elaboration of a pattern along a line or a point in an embryo.

Identifier: GO:0000578
Parent terms: is a axis specification; is a embryonic pattern specification
Child terms with annotated genes: anterior/posterior axis specification, embryo (7); somite rostral/caudal axis specification (3)
Aspect: biological process
Evidence codes: ISS sequence or structural similarity

Genes annotated directly (2):
- rlim (ring finger protein, LIM domain interacting): acts upstream of or within, ISS
- zic3 (Zic family member 3): acts upstream of or within, ISS

Further genes annotated to more specific terms (10):
mesp2, mespa, mespb, pld6, pum1, tdrd1, tdrd5, tdrd6, tdrd7, tdrkh
